Organism: Drosophila melanogaster
Source: Gene Ontology annotations
Aspect: cellular component
Evidence codes: IBA biological aspect of ancestor; IDA direct assay; IEA electronic annotation; NAS non-traceable author statement

Genes annotated directly (7):
- fl(2)d (female lethal d): part of, IDA PMID:27919077; IDA PMID:29535189; IDA PMID:29555755; IDA PMID:33846330; 3 more
- Flacc (Fl(2)d-associated complex component): part of, IDA PMID:29535189; IDA PMID:29555755; IDA PMID:33846330; IDA PMID:34145251; 2 more
- Hakai (hakai): part of, IDA PMID:29535189; IDA PMID:33846330; IDA PMID:34145251; NAS PMID:34145251
- Mettl14: part of, IDA PMID:27919077; IDA PMID:29535189; IDA PMID:29555755; IDA PMID:33846330; 3 more
- Mettl3: part of, IDA PMID:27919077; IDA PMID:29535189; IDA PMID:29555755; IDA PMID:33846330; 2 more
- nito (spenito): part of, IDA PMID:27919077; IDA PMID:29535189; IDA PMID:29555755; IDA PMID:33846330; 2 more
- vir (virilizer): part of, IDA PMID:27919077; IDA PMID:29535189; IDA PMID:29555755; IDA PMID:33846330; 3 more

GO term: RNA N6-methyladenosine methyltransferase complex
A RNA methyltransferase complex that catalyzes the post-transcriptional methylation of adenosine to form N6-methyladenosine (m6A). In budding yeast, the MIS complex consists of Mum2p, Ime4p and Slz1p. In vertebrates, the complex consists of METTL3, METTL14 and associated components WTAP, ZC3H13, VIRMA, CBLL1/HAKAI and in some cases of RBM15 (RBM15 or RBM15B).
Identifier: GO:0036396
Synonyms: Mum2, Ime4, and Slz1 complex; WMM complex
Parent terms: is a methyltransferase complex
